GO term: regulation of NLRP3 inflammasome complex assembly
Species: Macaca mulatta
Database: Gene Ontology annotations
Description: Any process that modulates the frequency, rate or extent of NLRP3 inflammasome complex assembly.
Identifier: GO:1900225
Synonyms: regulation of NALP3 inflammasome complex assembly
Parent terms: is a regulation of protein-containing complex assembly; part of regulation of inflammasome-mediated signaling pathway
Regulates: regulates NLRP3 inflammasome complex assembly
Child terms with annotated genes: negative regulation of NLRP3 inflammasome complex assembly (13); positive regulation of NLRP3 inflammasome complex assembly (24)
Aspect: biological process
Evidence codes: IEA electronic annotation

Genes annotated directly (2):
- EIF2AK2 (eukaryotic translation initiation factor 2 alpha kinase 2): involved in, IEA
- KCNK13 (potassium two pore domain channel subfamily K member 13): involved in, IEA

Further genes annotated to more specific terms (37):
ABHD17A, ABHD8, ADCY7, BRCC3, BTK, CASR, CD36, CPTP, DHX33, FAM120A, FBXL2, HSPA8, KCNK6, LATS1, LATS2, LOC694289, MAPK8, MARCHF5, MARK4, MAVS, MEFV, MYD88, NEK7, NLRC3, PRKD1,
PTPN22, PYDC2, TLR4, TLR6, TLR9, TREM2, TRIM65, USP50, ZDHHC1, ZDHHC12, ZDHHC5, ZNFX1
